Organism: Danio rerio
Source: Alliance of Genome Resources disease annotations
Evidence codes: IEA electronic annotation

Associated genes (1):
- emc1 (ER membrane protein complex subunit 1): implicated via orthology, IEA based on EMC1 (Dme), EMC1 (Hsa)

Disease: cerebellar atrophy, visual impairment, and psychomotor retardation
A syndrome that is characterized by cerebellar atrophy, visual impairment and psychomotor retardation and that has material basis in homozygous mutation in the EMC1 gene on chromosome 1p36.
Identifier: DOID:0081276
Synonyms: CAVIPMR; EMC1-RELATED CONDITION; EMC1-RELATED DISORDER
Parent terms: is a autosomal recessive disease; is a syndrome; is a Vision Disorders; is a Psychomotor Disorders; is a primary cerebellar degeneration
